actin cytoskeleton organization (GO:0030036)
Homo sapiens, miEAA, GO Annotations mature

microRNAs (2):
- hsa-miR-143-3p
- hsa-miR-145-5p
